# autosomal recessive cutis laxa type IIIB

Organism: Caenorhabditis elegans
Source: Alliance of Genome Resources disease annotations
Evidence codes: IEA electronic annotation

An autosomal recessive cutis laxa type III that has material basis in homozygous or compound heterozygous mutation in the PYCR1 gene on chromosome 17q25.

Associated genes (1):
- pycr-1 (Pyrroline-5-carboxylate reductase): implicated via orthology, IEA based on PYCR1 (Hsa)

Identifier: DOID:0070138
Synonyms: ARCL3B; De Barsy syndrome B
Parent terms: is a autosomal recessive cutis laxa type III
